Disease: mantle cell lymphoma
Species: Rattus norvegicus
Database: Rat Genome Database disease ontology annotations
Description: A B-cell lymphocytic neoplasm due to CD5 positive antigen-naive pregerminal center B-cell within the mantle zone that surrounds normal germinal center follicles.
Identifier: DOID:0050746
Synonyms: Centrocytic Small-Cell Lymphoma; centrocytic small-cell lymphomas; Diffuse Lymphocytic Lymphoma, Poorly Differentiated; Lymphoma, Lymphocytic, Diffuse, Intermediate Differentiated; Lymphoma, Lymphocytic, Intermediate; Mantle-Cell Lymphomas
Parent terms: is a B-cell lymphoma
Evidence codes: ISO sequence orthology; ISS sequence or structural similarity

Genes annotated directly (18):
- Ak1 (adenylate kinase 1): ISO from CTD PMID:23676220
- Arhgap29 (Rho GTPase activating protein 29): ISO from CTD PMID:17488656
- Atm (ATM serine/threonine kinase): ISO from ClinVar PMID:23807571
- Btk (Bruton tyrosine kinase): treatment, ISO PMID:23045577
- Ccdc50 (coiled-coil domain containing 50): ISO PMID:19641524
- Ccnd1 (cyclin D1): ISO from CTD PMID:22383795; ISO PMID:24060591
- Ccnd2 (cyclin D2): ISS from MouseDO
- Cd79b (CD79b molecule): ISO PMID:10329919 | treatment, ISO PMID:17374736
- Ctnnb1 (catenin beta 1): ISO from CTD PMID:18787224
- Eif4e (eukaryotic translation initiation factor 4E): ISO from CTD PMID:17148679
- Eif4ebp1 (eukaryotic translation initiation factor 4E binding protein 1): ISO from CTD PMID:17148679
- Gsk3b (glycogen synthase kinase 3 beta): ISO from CTD PMID:18787224
- Mtor (mechanistic target of rapamycin kinase): ISO from CTD PMID:17148679
- Pik3cd (phosphatidylinositol-4,5-bisphosphate 3-kinase, catalytic subunit delta): ISO from CTD PMID:23676220
- Pramex1 (PRAME like, X-linked 1): ISO PMID:16620968
- Tnfrsf10b (TNF receptor superfamily member 10b): ISO PMID:16217763 | susceptibility, ISO PMID:15531454
- Wnt10a (Wnt family member 10A): ISO from CTD PMID:18787224
- Wnt3 (Wnt family member 3): ISO from CTD PMID:18787224
